DNER (Homo sapiens): relations recorded in MSigDB transcription factor motif sets

DNER has its expression controlled by ESRRA; FOXO4; PAX2; REST; SF1.